GO term: regulation of RNA metabolic process
Species: Sus scrofa
Database: Gene Ontology annotations
Description: Any process that modulates the frequency, rate or extent of the chemical reactions and pathways involving RNA.
Identifier: GO:0051252
Synonyms: regulation of RNA metabolism
Parent terms: is a regulation of nucleobase-containing compound metabolic process; is a regulation of macromolecule metabolic process
Regulates: regulates RNA metabolic process
Child terms with annotated genes: regulation of mitochondrial RNA catabolic process (5); regulation of RNA stability (130); negative regulation of RNA metabolic process (940); positive regulation of RNA metabolic process (1234); regulation of ribonuclease activity (1); regulation of rRNA catabolic process (1); regulation of mRNA metabolic process (209); regulation of tRNA metabolic process (3); regulation of rRNA processing (11); regulation of miRNA metabolic process (52); regulation of RNA biosynthetic process (2484)
Aspect: biological process
Further genes annotated only to more specific terms: 2670
Evidence codes: IEA electronic annotation

Genes annotated directly: involved in, IEA (8):
- F1SHL4
- NCL
- NOVA2 (NOVA alternative splicing regulator 2)
- RBM39 (RNA binding motif protein 39)
- SART3 (spliceosome associated factor 3, U4/U6 recycling protein)
- TUT1 (terminal uridylyl transferase 1, U6 snRNA-specific)
- USP15 (ubiquitin specific peptidase 15)
- ZBTB48 (zinc finger and BTB domain containing 48)
